DGIdb Drug Targets 2026
Organism: Homo sapiens
Source: Harmonizome
Sets of proteins targeted by drugs by data aggregation

MM-093: AFP
ML351: ALOX15
DESOGESTREL: PGR, ESR1, GMNN, AR
SOLANEZUMAB: APP
CORTICOSTERONE: NR3C2, NFE2L2, AR
  A 21-hydroxy steroid that is consists of pregn-4-ene substituted by hydroxy groups at positions 11 and 21 and oxo groups at positions 3 and 20. Corticosterone is a 21-carbon steroid hormone of the corticosteroid type produced in the cortex of the adrenal glands. (Chemical Entities of Biological Interest Ontology, CHEBI_16827)
PD81723: ADORA1
7-HYDROXY ISOFLAVONE: BRCA1, SMN2, SMN1, NPC1, RAB9A
CGP20712A: ADRB3, ADRB1
BASROPARIB: TNKS2, TNKS, APC
AZD7648: PRKDC, ATM, PIK3CG, TP53, PIK3CA
FENHEXAMID: NFE2L2, AR
  An aromatic amide resulting from the formal condensation of the carboxy group of 1-methylcyclohexanecarboxylic acid with the amino group of 4-amino-2,3-dichlorophenol. (Chemical Entities of Biological Interest Ontology, CHEBI_81853)
METHYLEPHEDRINE: ALDH1A1
TIDEGLUSIB: GSK3B, GSK3A
LOVOTIBEGLOGENE AUTOTEMCEL: HBB
SAPONIN: CYP7B1, FOS, TH, BCL2, TP53
  A glycoside that is a compound containing one or more hydrophilic glycoside moieties combined with a lipophilic triterpenoid or steroid derivative. Found in particular abundance in plant species. (Chemical Entities of Biological Interest Ontology, CHEBI_26605)
ORE-1001: ACE2
OXANDROLONE: SULT2A1, AR
  An oxa-steroid that has formula C19H30O3. (Chemical Entities of Biological Interest Ontology, CHEBI_7820)
CHEMBL:CHEMBL1574420: FGF22, IDE, BRCA1, SMN2, SMN1, MAPT
Z-VEID-FMK: CASP6
ML355: ALOX12
ST 638: ANXA1
PIPERONYL BUTOXIDE: TSHR, ALDH1A1, CYP3A4
  A benzodioxole that has formula C19H30O5. (Chemical Entities of Biological Interest Ontology, CHEBI_32687)
ATRIAL NATRIURETIC PEPTIDE: NPR3, NPR1, NPR2
SURVAXM: BIRC5
NAFTOPIDIL: ADRA1A, CACNA1H, ADRA1D, CBX1, MAPK1, EHMT2
FLUMETHASONE PIVALATE: ANXA1, NR3C1, NFE2L2
  A pivalate ester that has formula C27H36F2O6. (Chemical Entities of Biological Interest Ontology, CHEBI_31620)
ZENARESTAT: AKR1B1
ML-18: BRS3
GSK852: BRDT, BRD2, BRD4
PHYSOSTIGMINE: ACHE, BCHE, ALDH1A1, EHMT2
  An indole alkaloid that has formula C15H21N3O2. (Chemical Entities of Biological Interest Ontology, CHEBI_27953)
